GO term: Golgi cis cisterna membrane
Species: Danio rerio
Database: Gene Ontology annotations
Description: The lipid bilayer surrounding any of the thin, flattened compartments that form the cis portion of the Golgi complex.
Identifier: GO:1990674
Synonyms: cis-Golgi cisterna membrane; Golgi apparatus cis cisterna membrane
Parent terms: is a Golgi cisterna membrane; part of Golgi cis cisterna
Aspect: cellular component
Evidence codes: IBA biological aspect of ancestor; ISS sequence or structural similarity

Genes annotated directly (2):
- slc30a5 (solute carrier family 30 member 5): is active in, IBA | located in, ISS
- slc30a7 (solute carrier family 30 member 7): is active in, IBA | located in, ISS
